inositol 1,3,4,5 tetrakisphosphate binding
Bos taurus, Gene Ontology annotations

Binding to inositol 1,3,4,5 tetrakisphosphate.

Identifier: GO:0043533
Synonyms: InsP4 binding; IP4 binding
Parent terms: is a anion binding; is a alcohol binding
Aspect: molecular function
Evidence codes: IEA electronic annotation

Genes annotated directly (1):
- ADAP2 (ArfGAP with dual PH domains 2): enables, IEA
